# positive regulation of cardiac endothelial to mesenchymal transition

Organism: Bos taurus
Source: Gene Ontology annotations
Aspect: biological process
Evidence codes: IEA electronic annotation

Any process that activates or increases the frequency, rate or extent of cardiac endothelial to mesenchymal trnasition.

Genes annotated directly (1):
- GATA5 (GATA binding protein 5): involved in, IEA

Identifier: GO:0062000
Parent terms: is a positive regulation of cell differentiation; is a positive regulation of multicellular organismal process; is a regulation of cardiac endothelial to mesenchymal transition
Regulates: positively regulates cardiac endothelial to mesenchymal transition
